# Misoprostol

Organism: Homo sapiens
Source: Harmonizome dataset CTD Gene-Chemical Interactions
Set type: chemical
Association: gene-chemical associations by manual literature curation
Measurement: association by literature curation

A diastereoisomeric mixture composed of approximately equal amounts of a double racemate of four of the sixteen possible diastereoisomers of methyl (13E)-11,16-dihydroxy-16-methyl-9-oxoprost-13-en-1-oate that is racemic prostaglandin E1 which is lacking the hydroxy group at position 15, but which has an additional hydroxy group at position 16. It is a synthetic prostaglandin E1 analogue, used in the treatment of gastric and duodenal ulcers. A weak abortifacient, it is also used for cervical ripening prior to surgical termination of pregnancy. The (11R,16S)-diastereoisomer is the pharmacologically active form. (Chemical Entities of Biological Interest Ontology, CHEBI_63610)

Genes (11):
CHRM1 PTGER3 PTGS2 ADCYAP1 TAC1 BAX CASP3 PTGER1 GAST PTGER2 CAT

Link: http://ctdbase.org/detail.go?type=chem&acc=D016595
